Organism: Mus musculus
Source: Enrichr library Allen Brain Atlas
Set type: genes expressed above or below the brain average in a brain structure
Resource: http://www.brain-map.org/

Up-regulated or higher (301):
Tex22 Erp29 Plpp5 Ndrg2 Or6s1 Itih3 Aldh1l1 Fezf1 Lair1 Slc25a15 Mpo Nr1h3 Nup155 Rps26 Gnai2 Ghrhr Clu Tmem168 Crybg2 Rbmx2 Pomc Tmem183a Bcs1l Pcdh17 Pkp3
Shd Tgfbr1 Dcxr Col6a6 Ar Atg10 Bex4 Cd81 Xpc Akr1b10 D2hgdh Fam53a F3 Mgp Cinp Fah Muc13 Ccn4 Top3b Nup42 Hook3 Ndn Nfil3 Frg1 Acp2
Smad2 Slc7a5 Pik3ip1 Wif1 Cd300e Aff4 Nkg7 Zbtb5 Entpd1 C1ORF198 Rnase4 Dcdc2a Tekt4 Ldoc1 Ido2 Dner Atg7 Gpn3 Slc5a2 Nipal4 Rwdd2a Ripk3 Il27ra Gal Smpd2
Foxb1 Nr5a1 Donson Mogat2 Smurf1 Scn7a Slc5a11 Krt34 Loxl3 Anks6 Gask1a Spon2 Map3k8 Hoxd10 Pax9 Adamts2 Kin Foxm1 Cd200 C2ORF47 Kmt5c Get1 Sypl2 Tspan12 Tox4
Hoxa10 Daxx Pdilt Maoa Rps23 Peg10 Enox2 Arhgap36 Asb4 Esyt3 Fbxo10 Arl6 Nr2e3 Dusp19 Alpi Mbd6 Gnb2 Pcbd1 Mlc1 Cct7 Mapkap1 Cdk18 Tent5a Galns Bag2
Sox11 Slc26a8 Kif17 Mesd Slc1a4 C17ORF74 Spata4 Pmch Tmed4 Magel2 Top3a Rnf128 Stat5b Rbm4 Glo1 Rax Selp Sgsm1 Ddc Podxl2 Rnf135 Gsta3 C16ORF52 Chaf1a Vps11
Clcc1 Rpl3l Igf2 Mepce Vat1 Abcc9 Msrb2 Lepr Fbln1 Plcd1 Lars2 Arl10 Prpsap2 Timcc Arpc1b Acss1 Hes7 Isl1 Gabrq Tubg2 Pcca Gpr62 Arg1 Wee2 C21ORF62
Gpc4 Lin28b Lrch1 Des Gpx3 Pdia2 Creb3l3 Trex1 Rhbdd2 Fosl2 Cwc25 Adcyap1 Golga5 C19ORF47 Nme3 Gtf2i Uck2 Tigd2 Slamf1 Mycbpap KIAA0895 Hdc Slc12a4 Slc9a6 Use1
Marco Tkt Pcsk1n Nubpl Armc3 Adm Bpifb1 Gtf3c2 Pnma3 Phospho2 Nsfl1c Nit2 Pcdhgc3 Sema4a Rab27a Capn9 Nags Epm2aip1 Atxn1 Brd1 Cldn12 Tmem176b Luc7l Cd8b1 Fgf20
Il17f Gabrp Gpr85 C22ORF23 Alkbh3 Pigl Gpr35 Pcdhgc4 Aamp Tsc22d1 Art4 Hpx Mttp Il7r Morn1 ZNF658 Nmrk1 Tekt1 Zhx1 Mknk1 Dnajc24 Iah1 Atp2c2 Rpl37a Nenf
Nkain2 Cartpt Calcr Tbc1d10c Accs Mrgpre Itga10 Hemgn Nupr1 Slc18a2 Kif6 Slc16a10 A1bg Rbl1 Fgfr3 Cdk20 C19ORF53 Clcf1 Pctp Samhd1 Dnajc16 Cmklr2 Tac2 Itm2a Il6ra
Usp50 Isl2 Wdr6 Bsx Ppcdc UGT1A4 Slc24a1 Fbxl4 Prss50 Trhde Ssr1 Lin9 Gramd1a Fgf3 Fbxo17 Eaf2 Tacr3 Zfr Gpr101 Dock6 Cbx5 Cish Hcrt Irf8 Pfdn5
Fkbp6

Down-regulated or lower (300):
A2ml1, Abhd6, Acbd5, Acox3, Adcy1, Adprhl1, Agr3, Agtpbp1, Aloxe3, Ankrd12, Ankrd7, Ano7, Atg12, Atp5mg, Atp6v0a1, Bag5, Bnip1, Brsk2, Btbd1, Btbd2, C12ORF5, C16ORF46, C16ORF59, C18ORF8, C1ORF233,
C2ORF70, C2ORF88, C3ORF18, C4ORF36, C9ORF9, Camk1d, Cblb, Ccdc87, Ccdc91, Ccne1, Ccno, Cdk5rap2, Cdk6, Cenpp, Cenpw, Cep152, Cep295, Cerk, Cfap53, Cfl2, Cgn, Chm, Cklf, Coq3, Cox4i2,
Cpap, Cpm, Crisp1, Cstf1, Ctnna2, CYP2C18, Ddx25, Ddx28, Ddx49, Depdc1b, Dhrs4, Dhx16, Dkc1, Dlgap3, Dock3, Dstyk, Duox1, Dusp12, Eif2ak1, Epc1, Erbin, Ercc3, Exoc5, Exoc8, Fam8a1,
Far2, Farp1, Fbxl15, Fbxw7, Fcamr, Fem1c, Foxi3, Fpgt, Gab3, Galnt9, Galr3, Gfod1, Glcci1, Gp2, Gpbar1, Gpkow, Gpr135, Grid2ip, Grpel2, Gsc, Gtf2a1, Gucy1a2, Hars1, Has3, Hdx,
Helq, Higd1c, Hilpda, Hkdc1, Hnrnpr, Hoxc12, Hoxc4, Hps4, Ift70b, Il17re, Inpp5j, Isg20l2, Itpr2, Kcnab1, Kcnc3, Kcnk9, Kcns2, Kctd6, Rbp2, Kdm5c, KIAA1377, KIAA1549L, Kif9, Klf12, Klf13,
Klhdc1, Klhl4, Klrd1, Kpna2, Krt12, Krt35, Krt75, Krt79, Laptm4b, Lats2, Lbr, Lgi2, Lmnb1, Lmtk2, LOC100652824, Lpar3, Lsm14b, Ly6g5c, Lzts1, Bap1, Mdfic, Mecr, Med16, Meis2, Mfap3l,
Mgst3, Mitf, Mlx, Mmp24, Mob4, Mphosph8, Mphosph9, Mre11a, Mrpl3, Mrpl34, Mtg1, Musk, Mylpf, Myo5c, Naa30, Nacc2, Ncapd3, Ncoa1, Nek1, Nfam1, Nhlrc1, Nol10, Nop10, Notch4, Nploc4,
Nrip3, Nt5m, Nup188, Nup85, Oca2, Opa3, Or13j1, Or51f2, P3h2, Pacsin3, Pate2, Pcdha6, Pcdhb6, Pcgf3, Pdcd10, Pdcd2l, Pdcd6, Pde6c, Pdzd2, Pex10, Pgk2, Pgp, Pgs1, Pigb, Pkib,
Plekhg4, Plekhg5, Pno1, Pnpla5, Poldip2, Polg, Polr3a, Polrmt, Pop7, Ppargc1b, Ppm1h, Prkag1, Prrg2, Prss56, Psmd9, Ptcd3, PTPN20B, Ptpre, Ptpru, Qrich1, Rab10, Rab11fip5, Rabep1, Rasl12, Rbm3,
Rimkla, Rint1, Rnase6, Rnf181, Rnf182, Rnf4, Rtp1, Saxo2, Scfd1, Scn8a, Sgsh, Shroom2, Skp2, Slc25a40, SLC35E2B, Slc5a1, Slc6a8, Snx31, Spry3, Spsb3, Srsf9, Sspo, Star, Stard3, Stil,
Stk10, Supv3l1, Taf3, Taf5l, Taf8, Tas2r146-ps1, Tbc1d9, Tchhl1, Ticam2, Tmed5, Tmem216, Tmem220, Tmem8b, Tnnt2, Tpcn1, Tppp2, Trim23, Trim37, Trim8, Trp53inp2, Trpa1, Tsen54, Ttc39b, Ttll11, Tubd1,
Twist1, Txlng, Ube2g1, Ube2u, Ufm1, Umodl1, Unc50, Upk1a, Uros, Vamp7, Vps36, Vrk1, Wdr7, Wwp1, Ybx2, Zdhhc21, Zdhhc3, Zdhhc8, Zfp62, Zfp800, Zfp804a, Zfp90, Zmat4, ZNF438, Zswim4

Set: lower basal perifornical nucleus
